Organism: Homo sapiens
Source: Enrichr library Rare Diseases AutoRIF ARCHS4 Predictions
Set type: genes associated with a disease
Resource: https://amp.pharm.mssm.edu/geneshot/

Genes (200):
ABCA2, ABR, ACAP3, ADAM11, ADGRB2, ADORA1, AGAP2, AIFM3, AK5, APBB1, APLP1, ARL8A, ASPNAT, ATP13A2, ATP2B2, ATP2B3, ATP6V0A1, ATP6V0E2, B3GAT1, BRSK1, BSN, CA11, CABP1, CADM3, CALM1,
CALM3, CALY, CAMK2A, CAMK2B, CAMKK2, CAMTA2, CARNS1, CASKIN1, CBX7, CDIP1, CDK18, CEND1, CHD5, CHN1, CHRM1, CLIP3, CLSTN3, CNP, CNTNAP1, CPLX1, CPLX2, CTXN3, DBNDD2, DGKZ, DIRAS1,
DIRAS2, DLG4, DNAJB2, DNAJC6, DNM1, EPB41L1, ERMN, FAIM2, FAM131B, FAM163B, FBXL16, GABBR1, GABRD, GAS7, GDI1, GNAO1, GPRC5B, GRIN1, HAPLN2, HCN2, HPCA, HPCAL4, IDS, IGSF8, IQSEC1,
IQSEC2, IQSEC3, ITPK1, KCNA2, KCNAB2, KCNC1, KCNC3, KCNH3, KCNJ10, KCNJ4, KCNJ9, KCNQ2, KCNS1, KCNT1, KIAA0513, KIF1A, KIF5A, KLC2, KNDC1, LGI3, LMTK1, LMTK3, LYNX1, MAG, MAP1A,
MAP3K10, MAPK8IP1, MAPK8IP2, MAPK8IP3, MAPRE3, MBP, MCF2L, MINK1, MOG, MTURN, MYRF, NAPB, NCDN, NCS1, NDRG2, NDRG4, NGEF, NPTXR, NRGN, NRXN2, OLFM1, PACSIN1, PAQR6, PDZD4, PHYHIP,
PI4KA, PIP5K1C, PKD1, PLEKHB1, PLP1, PNMA8B, PPFIA4, PPP2R2C, PPP2R5B, PPP3R1, PRKAR1B, PRKCZ, PRR18, PSD, PTGDS, QDPR, RAB3A, RAB6B, RALGDS, RAP1GAP, RASGRF1, RIMS3, RP5-1187M17.10, RPH3A, RUNDC3A,
SCAMP5, SCN1B, SCN2B, SEPTIN4, SEPTIN5, SIRPA, SLC12A5, SLC17A7, SLC1A2, SLC22A17, SLC25A23, SLC6A17, SLC6A7, SLC8A2, SNAP25, SNAP91, SNCB, SNPH, SPRYD3, SPTBN4, SRCIN1, STX1B, STXBP1, SULT4A1, SV2B,
SYN1, SYN2, SYNGR1, SYNGR3, SYP, SYT1, TEF, THRA, TLE5, TMEM151A, TMEM151B, TMEM235, TMEM59L, TNK2, TOLLIP, TOM1L2, TPPP, TUBB4A, UNC13A, UNC5A, VAMP2, VSNL1, WBP2, YWHAH, ZER1

Set: Infantile Parkinsonism-dystonia
